Organism: Homo sapiens
Source: Enrichr library GWAS Catalog 2025
Set type: genes mapped to variants associated with a trait
Resource: https://www.ebi.ac.uk/gwas

Genes (29):
- ADAM23 (ADAM metallopeptidase domain 23)
- ASTN2 (astrotactin 2)
- CACNG5 (calcium voltage-gated channel auxiliary subunit gamma 5)
- CMKLR2 (chemerin chemokine-like receptor 2)
- CNTN5 (contactin 5)
- CNTNAP2 (contactin associated protein 2)
- COMMD10 (COMM domain containing 10)
- DAOA (D-amino acid oxidase activator)
- DIPK1A (divergent protein kinase domain 1A)
- ERC2 (ELKS/RAB6-interacting/CAST family member 2)
- FAM110B (family with sequence similarity 110 member B)
- GABRR1 (gamma-aminobutyric acid type A receptor subunit rho1)
- HLA-C (major histocompatibility complex, class I, C)
- KCNMB2 (potassium calcium-activated channel subfamily M regulatory beta subunit 2)
- LRRIQ3 (leucine rich repeats and IQ motif containing 3)
- MSRA (methionine sulfoxide reductase A)
- NALCN (sodium leak channel, non-selective)
- NCKAP5 (NCK associated protein 5)
- NLRC5 (NLR family CARD domain containing 5)
- NMUR2 (neuromedin U receptor 2)
- PHF8 (PHD finger protein 8)
- POMGNT2 (protein O-linked mannose N-acetylglucosaminyltransferase 2 (beta 1,4-))
- PTPRN2 (protein tyrosine phosphatase receptor type N2)
- PTPRU (protein tyrosine phosphatase receptor type U)
- RIN2 (Ras and Rab interactor 2)
- ROR2 (ROR family WNT receptor 2)
- SPTLC1 (serine palmitoyltransferase long chain base subunit 1)
- TMEM212 (transmembrane protein 212)
- ZDBF2 (zinc finger DBF-type containing 2)

Gene list: BIPOLAR DISORDER AND SCHIZOPHRENIA
